GO term: Elg1 RFC-like complex
Species: Macaca mulatta
Database: Gene Ontology annotations
Description: A pentameric replication factor C (RLC) complex, which unloads the DNA polymerase processivity factor proliferating cell nuclear antigen (PCNA) from chromatin and has roles in telomere length regulation and other aspects of genome stability. In Saccharomyces the subunits are known as Elg1p, Rfc2p, Rfc3p, Rfc4p, and Rfc5p.
Identifier: GO:0031391
Synonyms: Elg1-RFC; Elg1-RLC; RFC (Elg1)
Parent terms: is a catalytic complex; part of chromosome
Aspect: cellular component
Evidence codes: IEA electronic annotation

Genes annotated directly (3):
- ATAD5 (ATPase family AAA domain containing 5): part of, IEA
- RFC1 (replication factor C subunit 1): part of, IEA
- RFC4 (replication factor C subunit 4): part of, IEA
